Organism: Gallus gallus
Source: Gene Ontology annotations
Aspect: biological process
Evidence codes: IBA biological aspect of ancestor; IEA electronic annotation; ISS sequence or structural similarity

Genes annotated directly (5):
- NRCAM (neuronal cell adhesion molecule): involved in, IEA; ISS
- RELN (reelin): involved in, IEA; IBA; ISS
- ADGRA2 (adhesion G protein-coupled receptor A2): involved in, IBA; IEA
- DHX30 (DExH-box helicase 30): involved in, IEA; ISS
- CHD7 (chromodomain helicase DNA binding protein 7): involved in, IBA; IEA

Genes annotated directly: involved in, IBA (35):
ACAN, CAPG, SMO, MARCKS, HAPLN1, BCAN, MNX1, NOTO, HAPLN2, GNOT2, GSX1, GBA2, ZIC5, CYP26C1, HTT, TPP1, ZIC3, APP, ZEB2, SOX6, CYP26B1, NCAN, VAX1, VCAN, HAPLN4,
CYP26A1, LOC112532885, SCIN, ZIC4, ZIC2, APLP2, ZEB1, GSN, SZT2, ZIC1

Genes annotated directly: involved in, IEA (23):
- ROBO3 (roundabout guidance receptor 3)
- DCLK1 (doublecortin like kinase 1)
- PAX6 (paired box 6)
- B3GNT5 (UDP-GlcNAc:betaGal beta-1,3-N-acetylglucosaminyltransferase 5)
- SOX9 (SRY-box 9)
- ALDH3A2 (aldehyde dehydrogenase 3 family member A2)
- DCX (doublecortin)
- VPS13B (vacuolar protein sorting 13 homolog B)
- SPTBN1 (spectrin beta, non-erythrocytic 1)
- EIF2B2 (eukaryotic translation initiation factor 2B subunit beta)
- SEMA6B (semaphorin 6B)
- PTPRZ1 (protein tyrosine phosphatase, receptor type Z1)
- ANKLE2 (ankyrin repeat and LEM domain containing 2)
- PROX1 (prospero homeobox 1)
- ALDH5A1 (aldehyde dehydrogenase 5 family member A1)
- ROBO2 (roundabout guidance receptor 2)
- ROBO1 (roundabout guidance receptor 1)
- DCLK2 (doublecortin like kinase 2)
- EIF2B4 (eukaryotic translation initiation factor 2B subunit delta)
- DNER (delta/notch like EGF repeat containing)
- SHH (sonic hedgehog)
- CNTNAP2 (contactin associated protein 2)
- ARNT2 (aryl hydrocarbon receptor nuclear translocator 2)

Further genes annotated to more specific terms (261):
APOD, AGRN, SALL1, NEUROD1, MPP5, PLCB1, TBX20, LMO4, NRP2, VLDLR, NIPBL, GDNF, NCAPG2, QARS, FABP7, CHRD, LRP8, ASCL1, OPHN1, DLL1, EN1, ADGRG1, PHOX2B, TAOK1, NIPBLZ,
LOC107056377, SOX1, CNTN1, NRG1, HSPA5, NEUROD4, NR3C1, B4GALT5, FEZF2, EIF2B5, FAT4, ANAPC7, ATXN1, SOX12, KCNE1, WNT2, EURL, RAPGEF2, A0A8V0ZMJ5, NTRK2, BMP7, SMAD6, HSPG2, AQP1, CENPF,
SLC6A17, SEMA3E, CLN5, HTR6, TENM4, CDK5R2, LOC101748577, FOXB1, VPS54, EIF2B1, AMIGO3, LOC107050335, PCM1, UFM1, TBR1, MNR2, MEIS2, SUN1, AATK, PCDH18, GPR158, CHD5, BPTF, FGF2, A0A8V0XY91,
COL4A1, SALL3, BRINP2, PHACTR1, BRINP1, PAFAH1B1, BMP5, OTX1, SLC1A1, UTP3, SMC4, LHX5, CCDC85C, AKIRIN2, POU3F4, ACKR3, WNT9B, PLXNA4, DRAXIN, SOX3, SIX3, SCT, TIGD5, VSTM5, EFHC1,
FYN, SOX8, SLC6A4, EPHA4, POU3F2, CBLN1, BRINP3, CNTF, TUBGCP2, NPY, NEUROG2, FAIM2, GIT1, POU3F3, C1QA, NRP1, CLU, RTN1, A0A8V0XXN4, TBC1D23, ERBB4, CXCR4, QKI, MYRF, CTNS,
P79775, DCT, NEUROD2, ABCB6, LAMB1, BLOC1S2, ZMIZ1, NOG, PKD1, PTN, SIN3A, VPS51, CNTNAP1, SPATA5, ZNF365, EPHA5, HESX1, LEUTX, SALL4, CDK5RAP2, AGTPBP1, ALDH1A2, LHX6, RAC1, CD3E,
FA2H, VIT, SUN2, LMX1A, CCDC141, METTL14, GRID2, EOMES, EPHA7, HOOK3, FOXN4, ATP6AP2, OLIG2, BTBD3, PLXNB2, GRHL2, DIXDC1, PTF1A, EIF2B3, EPHB2, INHBA, INFG, LRP6, ARL13B, DSCAML1,
A0A3Q2U7S5, LHX1, EFNA5, KCNA1, KIF14, MAP2, SLIT2, PTCH1, DLL4, FEZF1, DISC1, COX16, CEND1, POU3F1, CUL4B, WLS, DHX37, PLP1, NAV2, UFC1, LHX8, ROGDI, A0A8V0ZUU8, FGF13, MFSD2A,
BSX, TRNP1, SOX14, AMIGO2, SEZ6L, DAAM2, UQCRQ, WNT7B, KDM4B, SOX2, DAB2IP, CSF1R, CTNNA2, SOX10, B4GALT6, WHRN, ATF2, TTBK2, BLOC1S6, NARS, LHX9, ZNF335, AKNA, A0A8V0X2U4, C21orf91,
LOC107049953, ZPR1, A0A8V0ZEX7, PRDM13, MACROH2A2, MEIS1, FZD4, ATXN1L, TOX, CTNNB1, RAB18, MIOS, CLP1, SOX21, PSEN1, FOXP2, RARA, KDM2B, KIF1BP, SRGAP2, HSD17B7, CNTN2, A0A8V0YYM3, PPT1, LRRK2,
SOX11, FOXJ1, SLC23A1, MACO1, PBX4, NFIB, CDK5R1, FOXP1, SPAST, DAB1, UGP2

GO term: central nervous system development
The process whose specific outcome is the progression of the central nervous system over time, from its formation to the mature structure. The central nervous system is the core nervous system that serves an integrating and coordinating function. In vertebrates it consists of the brain and spinal cord. In those invertebrates with a central nervous system it typically consists of a brain, cerebral ganglia and a nerve cord.
Identifier: GO:0007417
Synonyms: CNS development
Parent terms: is a system development; is a animal gross anatomical part developmental process; part of nervous system development
Child terms with annotated genes: ventral midline development (2); brain development (219); microglia differentiation (4); spinal cord development (36); central nervous system morphogenesis (3); central nervous system maturation (2); preganglionic parasympathetic fiber development (4); central nervous system neuron differentiation (65); central nervous system segmentation (1); astrocyte differentiation (11); oligodendrocyte differentiation (23); establishment of blood-brain barrier (1); vertebrate eye-specific patterning (1)
